Gene list: Hs 746.T
Species: Homo sapiens
Database: Enrichr library DepMap WG CRISPR Screens Broad CellLines 2019
Set type: genes whose CRISPR knockout reduces the fitness of a cancer cell line
Resource: https://depmap.org/

Genes (300):
ABCG1, ABT1, ACD, ACOT12, ACTR3, ACTR5, ADAP2, ADPRHL1, ADSS2, ANKRD11, ANKRD17, ARMC5, ARMC6, ARPC2, ASPM, ASZ1, ATMIN, ATP6V0E1, ATXN7L3, BLTP2, BOLA2, BRAT1, BRD2, BRPF1, BTAF1,
BTBD17, BTF3, C17orf58, C3orf38, CARS2, CCDC184, CCDC93, CCZ1B, CDC25B, CDH5, CDK4, CENPP, CEP152, CHTF18, CLCC1, CLK2, CLPS, CMIP, COA5, COG6, COG7, COIL, COMMD8, COPS9, COQ7,
COX11, CPAP, CS, CSDE1, CTDSP2, CWC25, CYB5R4, DCPS, DHX29, DIAPH3, DLX5, DMKN, DNAJA1, DNAJB6, DPH2, DPH5, DPPA5, DROSHA, EAF1, EEF1E1, EGLN1, EGLN2, ELAVL1, ELMO2, EMC6,
EML2-AS1, ENKD1, EP300, EPS8L3, ESCO2, ETAA1, FAAP100, FAAP24, FANCF, FANCM, FBXO28, FGFR1OP2, FIS1, FITM2, FLII, FOXC2, FRG1, FSAF1, FTO, FZR1, GAB1, GABPB1, GATAD2A, GCSH, GLRX3,
GON4L, GPI, GPR61, GTF2H2, GTF2I, H2AC18, H2BC18, H3-3B, H3C2, HCRTR1, HIF1AN, HJV, HNRNPA0, HNRNPA2B1, HOXC11, IER3IP1, ILK, INO80B, INTS12, IRS2, ITGAV, ITGB5, JUN, KCTD5, KDSR,
KIF20A, KIF2C, KMT5A, KRAS, KRT18, KRT7, KRTAP10-1, KRTAP10-9, KRTAP15-1, KRTAP19-3, LARP1, LARP4, LCE3C, LCMT1, LENG1, LIMS1, LIN52, LIN54, LINC02875, LSM10, LST1, MCM10, MEAF6, MED15, MED31,
MEN1, MEX3A, MIMS1, MRPL1, MRPL22, MRPS18C, MRPS30, MT2A, MTA2, MTX2, MYBL1, MYG1, NCOA4, NFATC2IP, NPIPB5, NPM3, NUP58, OGFOD1, OR1E2, OSBP, OVOL2, PAGR1, PALB2, PARN, PCNT,
PCNX3, PDCD6IP, PDS5A, PDZK1IP1, PEX1, PF4, PFDN4, PI4KB, POLE3, POLE4, POLR1G, POTEI, PPME1, PPP1R14B, PPP2R2A, PRAMEF5, PRCC, PRPF39, PRUNE1, PTAR1, PTCD1, PTMA, PTPN1, PYCR1, PYURF,
RAB18, RAB7A, RAC3, RAD1, RBSN, RHEB, RMI2, RNASEH2A, RNASEH2B, RPUSD4, RRAGA, SAMHD1, SCAF8, SCNM1, SERF2, SET, SHLD1, SLC16A5, SLC25A1, SLC25A28, SLC39A10, SLX9, SMAGP, SMARCA5, SNRPA,
SNRPB2, SOS1, SPAG5, SPDYE1, SPMAP2L, SPTSSA, SREK1, STAMBP, STRA13, SYNPO2L, TAF12, TAF13, TAF1A, TAF3, TAF4, TAF6L, TBC1D20, TBP, TEFM, TEKT2, TEPSIN, TES, TFPI2, TFPT, TIPARP,
TIPRL, TM9SF2, TMEM127, TMEM240, TMT1A, TRIP6, TRMT6, TRNAU1AP, TROAP, TSC22D2, TSSK3, TWF1, TXNDC17, UBE2C, UBE2G2, UBE4B, UBIAD1, UCHL5, UPF3A, USE1, USH1G, USP17L5, UXS1, VCPIP1, VKORC1L1,
VPS16, VPS36, VPS45, VPS4B, VPS52, VPS72, WBP1L, WBP4, WDR54, WDR83, WWTR1, YAF2, YME1L1, YPEL1, ZBTB39, ZBTB7A, ZC3H10, ZC3H13, ZC3H4, ZFP36L1, ZNF100, ZNF469, ZNF622, ZNF74, ZNHIT1
